Organism: Homo sapiens
Source: Probes & Drugs

Targets (11):
- LMNA (lamin A/C): biochemical pActivity 6.95
- FTL (ferritin light chain): biochemical pActivity 4.4
- HPGD (15-hydroxyprostaglandin dehydrogenase): biochemical pActivity 5.15
- PMP22 (peripheral myelin protein 22): biochemical pActivity 4.17
- MAPK1 (mitogen-activated protein kinase 1): biochemical pActivity 4.55
- MAPT (microtubule associated protein tau): biochemical pActivity 4.55
- TAAR1 (trace amine associated receptor 1): cellular pActivity 5.74
- TGR: biochemical pActivity 4.45
- KDM4E (lysine demethylase 4E): biochemical pActivity 4.6
- AMPC: biochemical pActivity 5.1
- ALDH1A1 (aldehyde dehydrogenase 1 family member A1): biochemical pActivity 4.4

Compound: SKF 89626
